# Ureteral Calculi

Organism: Rattus norvegicus
Source: Rat Genome Database disease ontology annotations
Evidence codes: ISO sequence orthology

Stones in the URETER that are formed in the KIDNEY. They are rarely more than 5 mm in diameter for larger renal stones cannot enter ureters. They are often lodged at the ureteral narrowing and can cause excruciating renal colic.

Genes annotated directly (4):
- Sod1 (superoxide dismutase 1): ISO from CTD PMID:24360074
- Gstp1 (glutathione S-transferase pi 1): ISO from CTD PMID:24360074
- Cat (catalase): ISO from CTD PMID:24360074
- Gsr (glutathione-disulfide reductase): ISO from CTD PMID:24360074

Identifier: DOID:9005452
Synonyms: Ureteral Calculus
Parent terms: is a ureterolithiasis; is a Urinary Calculi
